# enriched in monocytes (I) (M4.15)

Organism: Homo sapiens
Source: Blood transcription modules (Li and others, 2014)

Genes (11):
APLP2, DPYSL2, EPB41L3, FES, HCK, LGALS1, LGALS3, MYCL, RTN1, SLC31A2, TNFSF13
